Organism: Candida parapsilosis CDC317
Source: Gene Ontology annotations
Aspect: cellular component
Evidence codes: IEA electronic annotation

Genes annotated directly: located in, IEA (8):
BEM1, CDC24, CDC42, HST6, MYO2, RAS1, SEC6, YPT31

GO term: cortical dynamic polarity patch
A region of the cell cortex that contains a higher concentration of growth polarity factors than the surrounding cortex and that changes position over time. An example is found in fission yeast cells during early mating, in which the GTPase Cdc42 dynamically to discrete zones within the cortex prior to shmoo formation.
Identifier: GO:0090726
Synonyms: dynamic polarity patch at the cell cortex
Parent terms: is a cellular anatomical structure; part of cell cortex
